Gene set: hsa-miR-650
Species: Homo sapiens
Database: Harmonizome dataset TargetScan Predicted Nonconserved microRNA Targets
Description: microRNA 650. microRNAs (miRNAs) are short (20-24 nt) non-coding RNAs that are involved in post-transcriptional regulation of gene expression in multicellular organisms by affecting both the stability and translation of mRNAs. miRNAs are transcribed by RNA polymerase II as part of capped and polyadenylated primary transcripts (pri-miRNAs) that can be either protein-coding or non-coding. The primary transcript is cleaved by the Drosha ribonuclease III enzyme to produce an approximately 70-nt stem-loop precursor miRNA (pre-miRNA), which is further cleaved by the cytoplasmic Dicer ribonuclease to generate the mature miRNA and antisense miRNA star (miRNA*) products. The mature miRNA is incorporated into a RNA-induced silencing complex (RISC), which recognizes target mRNAs through imperfect base pairing with the miRNA and most commonly results in translational inhibition or destabilization of the target mRNA. The RefSeq represents the predicted microRNA stem-loop. [provided by RefSeq, Sep 2009] (NCBI Entrez Gene Database, 723778)
Link: http://www.targetscan.org/cgi-bin/targetscan/vert_70/targetscan.cgi?mirg=hsa-miR-650
Set type: microRNA
Association: target gene-microRNA associations predicted using nonconserved miRNA seed sequences
Measurement: association by computational motif search

Genes (641):
DBR1, NEDD9, FBLN1, IFT80, BNIP2, RFESD, RIPK3, KRTAP4-12, RUNDC3B, LMBRD1, FAS, MFN1, SUMF2, NIT2, RAB38, DZIP1, EPHA1, CSF3, TMEM100, PYROXD2, CNTD1, PML, PLIN5, PCK1, XKR4,
SCP2, CACNA2D4, F2RL2, EBF3, PRLR, TMEM168, PAK5, GIN1, MATCAP2, C1orf74, DLGAP1, NMD3, NAALADL2, GINM1, EIF4G3, CD209, RAB11FIP4, NMT2, HS3ST4, CLEC4G, HYAL4, TCHH, HECTD3, KCNC4, GALK1,
CPNE6, WDHD1, TMED2, DOCK8-AS1, SVEP1, TLR6, TMEM26, DNAJC9, MGST2, CLEC4M, MUL1, KRT6C, SLC46A3, YDJC, FCGR1A, FAM171B, VCAN, RPL23A, DND1, MFAP4, XKR5, PPP5D1P, CLLU1, DLGAP2, CDK2AP1,
PIP5K1A, LYZL6, TRPC5, ERC1, TSC22D1, MOGAT3, HTR3E, MCCC1, MTA2, NR6A1, ARHGAP31, ITGA2B, HMGN4, DGKB, FLI1, KRT8, PNOC, ADIG, DNAJC24, EXOSC6, BCAS4, ATP6V0E1, FER1L6, PLET1, CUX2,
DEPDC1, ERAS, UMODL1, CARINH, POMGNT2, TPRA1, CUEDC2, LTBP2, RSL1D1, PPP2R1B, UBL7, IGSF9B, IDO2, DDB2, CCDC34, TGM4, TAFA2, ATP7B, UNC119, PGAM5, DNAJC5G, DZIP3, KIF1A, DBF4B, TSPAN6,
S100B, SPATA31H1, XBP1, KRT6A, ADCY2, SDR9C7, CCDC141, SEC14L2, NOD1, ZNF488, ZNF664, PLAAT4, RARRES2, CA13, SLC30A8, GASK1B, KRT73, SIRPB1, GIMAP1-GIMAP5, MAP3K8, PRDX2, LILRB4, CEACAM16, LMO3, NUTM2G,
TTC1, DTL, LINC02875, EDDM3B, CACNG1, CD274, ZNF69, EXOSC5, DAXX, TMEM214, TSPAN32, ADCK1, GIMAP5, GFI1, NTRK3, ZNF317, PLPP5, EVC, TBX6, NRIP3, PMP22, METTL8, GPRIN2, CCDC121, GNPDA1,
MXRA7, APOBEC3C, APOBEC3F, L3MBTL2, RPA2, OAF, PLCL1, RERG, CKMT1A, GFRAL, PCNT, TAP1, SLA2, DENND1B, LRRC49, GAPVD1, FKBP1A, CHRNA3, ERGIC1, RRP7A, PARP3, ZNF829, SLCO1A2, POLA1, ITSN2,
CAPNS1, HES5, LRRC15, GINS4, NHEJ1, PLAGL2, SEC16B, COQ10A, NPR3, LETM1, IL1RN, UMPS, RANBP17, SH3BP2, TRABD2B, UBXN4, PCSK7, ADAM15, VDR, TCF21, MYBBP1A, KLF17, PNP, EDDM3A, DNAJB12,
SPATA12, HABP2, SLX4, CKMT1B, SLC6A15, TMPRSS6, ACP3, KCNS1, TIMM22, KLF6, ADPRHL1, PDLIM7, CDV3, PRSS38, LRRC20, PRKAA2, MIDN, FANCB, MORN5, ZNF418, TRAK1, ELMOD3, FGFR3, XRCC3, SPATA31C2,
RHOJ, CES4A, KRT77, DDX17, FBF1, PCYT1B, PPP1R3G, ZNF251, MRPS11, CASP8AP2, GAL3ST3, GOLGA6L1, CALML5, PLOD1, CD6, TMEM234, TMEM204, TNRC18, SLC27A4, TBCD, FBXL8, FHIP1A, FAF2, PRKAG1, TMEM80,
PCBP4, CYP2S1, DDX55, MXI1, MYSM1, HYI, SPSB1, MATCAP1, NDRG2, OPN1MW, MCC, DAG1, ZNF134, UBE3B, RPUSD1, FUBP3, NT5E, SHE, CCDC78, NUDT10, ACSS2, GLP1R, LDHAL6A, KIF24, ESPNL,
GOLGA6L6, C7, SPATA31D3, P2RX1, SPATA31D4, IRAK1, VIPAS39, CS, LBP, RYR3, RXRB, SOCS3, TRIM55, C19orf53, EBI3, ZER1, BRPF3, R3HDM1, PABPC5, SAMD12, DEPTOR, BACH1, TMEM151A, YPEL4, PCDHB13,
HTT, MAB21L4, PIRT, NNT, AKNA, LRRC8C, MACF1, NTRK2, KLF13, ARHGAP30, SLC9A5, CCND3, PYDC1, ENOPH1, MAP1LC3C, GLT1D1, GATB, SLC35C1, ANXA6, MAPK10, AFF3, KIF3C, INPP5K, AP2B1, EPCIP,
NENF, ERAL1, THEM6, RAC1, BCL2L15, NUDT11, ITGAL, GTPBP1, LETMD1, KCTD17, ADAMTS17, CDCA8, ZNF277, PRDM9, ZNF3, NES, CALHM5, SQOR, ACAD9, LYPLA2, OLFML1, PDK2, SUV39H2, KRTAP7-1, COX20,
CARHSP1, RHCG, WDR17, ADGRG4, WNT1, GCN1, TTC39B, PRKCA, DCHS2, PHPT1, PAK6, CYBC1, TYRO3, CLIC6, PDGFRB, SFR1, ELFN2, SYT15, SPAG16, LRRN4CL, DDX6, ZNF695, SAMD9L, TMEM86B, CD99L2,
MOB3A, MAP4, SUV39H1, MMRN1, MSRB1, ZNF177, PLAAT5, PDP2, E2F6, ZNF559-ZNF177, RHPN1, MESP2, PHYHIP, ANXA2, AACS, TSPYL5, PURA, CERS1, DCSTAMP, KAZN, ROBO1, PRKG2, FAAP100, PXDN, SWT1,
IFT52, PDPR, CNTNAP5, FXN, TNS1, TMBIM6, PAX5, PIP5K1C, JAK3, HEXIM1, SFRP5, KDM1A, KMT2B, TENM4, SPRING1, PHACTR4, MTUS1, ZNF71, MS4A14, FOXP4, SNRPD1, RPS6KA5, TFAP4, LMOD1, GBF1,
SLC25A48, LMLN, SRF, LOC253044, TTC5, NDUFA7, CA3, RASSF2, UBE2D2, PRORP, UBE2H, THADA, MME, CCSAP, NCSTN, DIPK2B, DDX21, CFL2, NECAP1, CHST12, GFPT2, SLC22A8, PDE4B, SIDT2, AK9,
HAPLN3, AMMECR1L, UNC13D, LHX4, ACER3, IL17C, DENND3, KCTD15, PELI3, SNX18, KDM2A, GPRC5B, IQSEC1, AXIN1, TESMIN, RIOK3, ZNF546, COL5A1, HOXA11, ZNF185, PTPN7, KCND2, NCDN, ZNF500, SGSH,
SRD5A2, ASB12, TAP2, FOCAD, RABIF, POLR2G, PCDH10, PLB1, INKA2, NIT1, CDK5R2, SALL2, PLEKHA1, MFHAS1, PNPLA4, GLS, RARB, CSTF2T, SREBF2, SLC9C2, ARSA, BBOF1, PCARE, FAXDC2, CENPN,
DDX28, NLRX1, PFKFB2, PRAMEF8, LGALS8, ZNF320, CRK, KCNIP3, SHISA7, CDK12, SNRNP27, ANKS6, HAUS6, FGFR2, CFAP97, FRMD1, PCSK5, CDH3, USP34, C17orf58, ACTR1A, DNAJC5, LINC02914, MED13L, PLA2G4D,
KLF15, TTBK1, HLA-DOA, QRICH1, MMP15, NEK10, RNF169, SYNPO2L, ZNF619, PSD2, TEX2, IFT70A, ZFP91, TBC1D24, SLC66A3, MRPL33, CLDN18, PHF20L1, PARP11, MCCC2, CPLANE1, METTL16, PRELP, IL18BP, MSANTD1,
PADI2, PDE6G, MLLT10, ACVR1B, FAM131B, TEF, TGFBR2, BAAT, SPPL2B, TAL1, WLS, FLJ45513, ZNF764, DGKQ, REM2, EOLA2, KCNE5, CLDN6, ULK2, STXBP6, WDR48, IL21R, CERS6, AGT, GRB7,
CDH15, LMNA, TMEM41A, MRPS21, OAS2, DMTN, MYADM, EPHX1, BRF1, ZFP3, NUMA1, TMPRSS4, DTX1, CNTNAP1, PRPS2, ZNF324B, CD59, NALCN, ELOA2, TLCD3A, RAD18, OTUD5, XPC, PUDP, WNT9B,
LACC1, ECE1, CAPZB, MED20, HTR4, SNX11, ACSL4, LRRC59, KRTAP4-2, MS4A6A, SERPINB8, PACS1, H6PD, ERN1, TNKS, EOLA1
